Organism: Homo sapiens
Source: Enrichr library PFOCR Pathways 2023
Set type: genes read from a pathway figure of a published paper
Resource: https://pfocr.wikipathways.org/

Genes (13):
AK1, GSDMB, GSDMC, GSDMC2, GSDMC3, GSDMC4, GSDMD, GSDME, GZMA, GZMB, HMGB1, IL18, STAT3

Gene list: PMC8005494 F2
Study: PMC8005494
